Organism: Homo sapiens
Source: Probes & Drugs

Targets (4):
- PARP1 (poly(ADP-ribose) polymerase 1): cellular pActivity 6.07
- PARP2 (poly(ADP-ribose) polymerase 2): biochemical pActivity 6.03
- TNKS (tankyrase): biochemical pActivity 6.06
- TNKS2 (tankyrase 2): cellular pActivity 6.06

Compound: PD183317
